Transcription factor: ZNF177 (zinc finger protein 177)
Species: Homo sapiens
Database: ChEA3 tissue library, liver
Content: genes co-expressed with the factor in samples of this tissue

Co-expressed genes (300):
ANAPC4, ZNF558, PRSS46P, OFD1, TMEM50B, CRELD1, MAGED4B, HSP90B1, TBC1D3K, HSPA5, EBF4, SLC1A3, PLEKHH1, CAPRIN2, RGPD6, COL4A5, ZNF160, MIS12, PDIA4, PDIA3, LCN9, NRDC, LGI4, CXCL17, DNAJB11,
MIA-RAB4B, PDIA6, TSPYL2, ZNF223, S100A13, DRAXINP1, RP11-420K14.1, PPP4R3A, PRPF39, VN1R51P, MANF, ZNF761, ZBTB40, OR8Q1P, HNRNPA1P27, COL4A6, FYRD1, ZNF211, AADACL4, FAM9A, FLRT3, PGF, RFX6, MS4A18, CEACAM19,
GGTLC5P, RAB17, GUCA1B, ZMYM3, PDCL3P4, CATSPERH, HYOU1, SLC25A36, SPINK1, NPIPB8, PKDCC, HNRNPA1P64, AC226119.4, MAGED1, SMARCA1, CAPN12, ASXL1, ERP44, NAP1L4P1, CRELD2, MOSPD1, GAS2L1P2, GOLGA6L4, AFP, GGT3P,
OTX2, CH17-248H7.2, RAB15, CCNL2, CNKSR1, OCLN, HERPUD1, ZNF204P, RPRM, TOP3B, RCBTB1, AK4, ZNF195, RBM6, CPT1B, MST1, DCAF5, CLDN18, ZG16, WASH6P, ZNF248, SSXP10, ZSCAN4, AC078899.3, GGTLC3,
LAMA1, AKAP17A, SPINT1, AC013268.3, NFRKB, FLRT2, RP11-417L14.1, MYRFL, DOCK3, CDRT4, FNBP4, ZNF222, ATP2A2, CASK, DDIT3, FAM193B, ZNF202, ZNF334, CTD-2503O16.1, CLSTN3, ZNF614, ZNF224, ZNF189, KCND1, ZNF165,
RP11-114H24.2, AFDN, DUSP13B, HS6ST2, PTPRM, GPC3, AP1G2, C5, WASH2P, POLI, IHH, PDIA5, BRICD5, MOV10, PHF8, TRNP1, MERTK, H2AP, MSTO1, MSANTD2, TNFRSF10B, ZNF432, PRKCSH, OOSP2, SEL1L,
OCRL, JADE3, ANO9, SRSF11, STT3B, SCMH1, PWWP3B, RBM39, CBX3P6, RBM5, ZDHHC9, CTD-2331H12.5, TIA1, BCORL1, NT5C2, RP3-407E4.2, LMBR1L, RGL3, CEP95, NPHP3, ZSCAN12P1, ABCD4, ERMP1, BATF3, YTHDC1,
MIER3, SOS1, STT3A, DNAJC3, STX16, SYTL5, UBE2Q2, MBD1, FSD1L, EGFL8, MORF4L2, FGB, ALOX15B, GOLGA8A, UCMA, RP11-134F2.8, ZNF419, SLC9A6, RFPL3, CALR, SIPA1L1, MYO3A, IL37, RFPL3S, GANAB,
WSB1, PRDX4, CNOT11, HOOK3, ESRP1, RP11-228M15.1, MSTO2P, NINL, TTC17, AC074141.3, TUT4, ENTREP2, CLEC18C, CENATAC, CYMP, FAM219B, SALL4, OVOL2, GOLM1, GBA2, SEC31A, CTAGE8, SLC9A7, KLB, TMED9,
HNRNPDL, GGA3, IGF2BP2, HMGB3P31, GSTA8P, GTF2IP4, RP11-560L11.1, GOLGA8B, GRIPAP1, TMEM41B, WDR27, NUDT9, ZNF547, LTK, CDK11A, KRTDAP, SMG1P7, PRDM10, DHX32, SLC25A29, GNB3, IGSF3, DDOST, EDA2R, SEMA6A,
QRICH2, ZNF391, ACIN1, NUCB1, CHKA, KDM5C, DPRX, RP11-404K5.1, F11R, MOGS, C1QL2, MROH8, UBE2FP3, PARP6, ISX, ELP1, WDR6, MALT1, RP11-694I15.7, ENPP7P11, TAF1C, IKZF4, PPP1R21, RP5-1187M17.10, LHFPL2,
RP11-599B13.9, HEPH, UNC93A, EQTN, ZNF607, P2RY6, MANBA, RPN2, BNIP3P18, PARM1, PGM3, SNX14, CYP4F25P, STRCP1, TCEAL9, GSTA2, RP11-478C6.5, RCC2P6, ENPP7P9, LRRC39, ZNF182, SYT6, EPCAM, TBL1X, RP11-25L5.2
